Organism: Homo sapiens
Source: Gene Ontology annotations
Aspect: biological process
Evidence codes: IBA biological aspect of ancestor; IDA direct assay; IEA electronic annotation; IMP mutant phenotype; ISS sequence or structural similarity; NAS non-traceable author statement; TAS traceable author statement

Genes annotated directly (27):
- SLC26A7 (solute carrier family 26 member 7): involved in, IDA PMID:11834742
- SLC26A8 (solute carrier family 26 member 8): involved in, IDA PMID:11278976; IDA PMID:11834742
- SLC4A1 (solute carrier family 4 member 1 (Diego blood group)): involved in, ISS; IEA
- SLC26A9 (solute carrier family 26 member 9): involved in, IDA PMID:17673510; IDA PMID:18769029; IDA PMID:20658517; IDA PMID:22544634
- SLC12A2 (solute carrier family 12 member 2): involved in, IBA; IEA
- P2RX5 (purinergic receptor P2X 5): involved in, IDA PMID:12761352; IEA
- SLC12A5 (solute carrier family 12 member 5): involved in, IBA; IEA
- ANO1 (anoctamin 1): involved in, IMP PMID:28963502; ISS; IEA
- CLIC5 (CLIC family member 5): involved in, IDA PMID:10793131
- CLIC4 (CLIC family member 4): involved in, NAS PMID:10793131; IBA
- CLCN5 (Cl-/H+ antiporter 5): involved in, IMP PMID:8559248; IEA
- TTYH3 (tweety family member 3): involved in, IDA PMID:16219661
- GLRA1 (glycine receptor alpha 1): involved in, IDA PMID:8137830; IEA
- CLCN4 (Cl-/H+ antiporter 4): acts upstream of or within, IDA PMID:10564087 | involved in, IMP PMID:23647072; IMP PMID:25644381; IEA
- SLC26A5 (solute carrier family 26 member 5): involved in, ISS; IEA
- SLC26A6 (solute carrier family 26 member 6): involved in, IDA PMID:15990874; IMP PMID:20501439
- CLCN6 (Cl-/H+ antiporter 6): involved in, IDA PMID:20466723; NAS PMID:8543009; NAS PMID:9224655; IEA; 1 more
- FXYD3: involved in, TAS PMID:7836447
- SLC17A7 (solute carrier family 17 member 7): involved in, ISS; IEA
- PACC1: involved in, IDA PMID:31023925; IDA PMID:31318332; IEA
- SLC4A10 (solute carrier family 4 member 10): involved in, NAS PMID:10993873
- BEST1 (bestrophin 1): acts upstream of or within, IDA PMID:17003041
- CLIC1 (CLIC family member 1): acts upstream of or within, IDA PMID:9139710 | involved in, IBA
- TTYH1 (tweety family member 1): involved in, IDA PMID:16219661
- SLC5A8 (solute carrier family 5 member 8): involved in, IDA PMID:19864324
- SLC26A1 (solute carrier family 26 member 1): involved in, ISS
- CLIC3 (CLIC family member 3): involved in, IMP PMID:9880541; IBA

Genes annotated directly: involved in, IEA (22):
- CFTR (CF transmembrane conductance regulator)
- CLCA1
- CLCA2
- CLCA4
- CLCN3 (Cl-/H+ antiporter 3)
- CLCN7 (Cl-/H+ antiporter 7)
- CLNS1A
- GABRA1 (gamma-aminobutyric acid type A receptor subunit alpha1)
- GABRA2 (gamma-aminobutyric acid type A receptor subunit alpha2)
- GABRA3 (gamma-aminobutyric acid type A receptor subunit alpha3)
- GABRA4 (gamma-aminobutyric acid type A receptor subunit alpha4)
- GABRA5 (gamma-aminobutyric acid type A receptor subunit alpha5)
- GABRA6 (gamma-aminobutyric acid type A receptor subunit alpha6)
- GABRE (gamma-aminobutyric acid type A receptor subunit epsilon)
- GABRG1 (gamma-aminobutyric acid type A receptor subunit gamma1)
- GABRG2 (gamma-aminobutyric acid type A receptor subunit gamma2)
- GABRG3 (gamma-aminobutyric acid type A receptor subunit gamma3)
- GLRA2 (glycine receptor alpha 2)
- GLRA3 (glycine receptor alpha 3)
- GLRB (glycine receptor beta)
- SLC6A14 (solute carrier family 6 member 14)
- TSPO (translocator protein)

Genes annotated directly: involved in, IBA (6):
- CLIC2 (CLIC family member 2)
- SLC12A7 (solute carrier family 12 member 7)
- SLC12A1 (solute carrier family 12 member 1)
- SLC12A4 (solute carrier family 12 member 4)
- SLC12A3 (solute carrier family 12 member 3)
- SLC12A6 (solute carrier family 12 member 6)

Genes annotated directly: involved in, IEA; IBA (5):
- BSND (barttin CLCNK type accessory subunit beta)
- CLCN1
- CLCN2
- CLCNKA
- CLCNKB

Further genes annotated to more specific terms (58):
- ANO10 (anoctamin 10)
- ANO2 (anoctamin 2)
- ANO3 (anoctamin 3)
- ANO4 (anoctamin 4)
- ANO5 (anoctamin 5)
- ANO6 (anoctamin 6)
- ANO7 (anoctamin 7)
- ANO8 (anoctamin 8)
- ANO9 (anoctamin 9)
- APOL1 (apolipoprotein L1)
- AQP6 (aquaporin 6)
- BEST2 (bestrophin 2)
- BEST3 (bestrophin 3)
- BEST4 (bestrophin 4)
- CASR (calcium sensing receptor)
- CHGB (chromogranin B)
- CLCC1
- CLIC6 (CLIC family member 6)
- GABRB1 (gamma-aminobutyric acid type A receptor subunit beta1)
- GABRB2 (gamma-aminobutyric acid type A receptor subunit beta2)
- GABRB3 (gamma-aminobutyric acid type A receptor subunit beta3)
- GABRD (gamma-aminobutyric acid type A receptor subunit delta)
- GABRP (gamma-aminobutyric acid type A receptor subunit pi)
- GABRQ (gamma-aminobutyric acid type A receptor subunit theta)
- GABRR1 (gamma-aminobutyric acid type A receptor subunit rho1)
- GABRR2 (gamma-aminobutyric acid type A receptor subunit rho2)
- GABRR3 (gamma-aminobutyric acid type A receptor subunit rho3)
- KCNK1 (potassium two pore domain channel subfamily K member 1)
- KCNK2 (potassium two pore domain channel subfamily K member 2)
- LRRC8A (leucine rich repeat containing 8 VRAC subunit A)
- MFSD8 (major facilitator superfamily domain containing 8)
- OCA2 (OCA2 melanosomal transmembrane protein)
- OSTM1 (osteoclastogenesis associated transmembrane protein 1)
- P2RY4 (pyrimidinergic receptor P2Y4)
- SLC12A8 (solute carrier family 12 member 8)
- SLC12A9 (solute carrier family 12 member 9)
- SLC17A6 (solute carrier family 17 member 6)
- SLC17A8 (solute carrier family 17 member 8)
- SLC1A1 (solute carrier family 1 member 1)
- SLC1A3 (solute carrier family 1 member 3)
- SLC1A4 (solute carrier family 1 member 4)
- SLC1A7 (solute carrier family 1 member 7)
- SLC25A14 (solute carrier family 25 member 14)
- SLC25A27 (solute carrier family 25 member 27)
- SLC26A10P (solute carrier family 26 member 10, pseudogene)
- SLC26A11 (solute carrier family 26 member 11)
- SLC26A2 (solute carrier family 26 member 2)
- SLC26A3 (solute carrier family 26 member 3)
- SLC26A4 (solute carrier family 26 member 4)
- SLC4A2 (solute carrier family 4 member 2)
- SLC4A3 (solute carrier family 4 member 3)
- SLC4A8 (solute carrier family 4 member 8)
- SLC4A9 (solute carrier family 4 member 9)
- SLC6A1 (solute carrier family 6 member 1)
- SLC6A2 (solute carrier family 6 member 2)
- TMC4 (transmembrane channel like 4)
- TTYH2 (tweety family member 2)
- UCP2 (uncoupling protein 2)

GO term: chloride transport
The directed movement of chloride into, out of or within a cell, or between cells, by means of some agent such as a transporter or pore.
Identifier: GO:0006821
Parent terms: is a monoatomic anion transport; is a inorganic anion transport
Child terms with annotated genes: transepithelial chloride transport (8); chloride transmembrane transport (109)
